Compounds and their targets, Probes & Drugs
Organism: Homo sapiens

BMS-193884: EDNRB (antagonist; biochemical pActivity 4.73; cellular pActivity 4.73); EDNRA (antagonist; biochemical pActivity 8.85; cellular pActivity 8.85)
aprocitentan: EDNRB (antagonist; biochemical pActivity 5.76; cellular pActivity 6.01); EDNRA (antagonist; drug target)
CLAZOSENTAN: EDNRB (antagonist; biochemical pActivity 6.76; cellular pActivity 6.76); EDNRA (antagonist; biochemical pActivity 9.7; cellular pActivity 9.33; drug target)
ATRASENTAN: EDNRB (antagonist; biochemical pActivity 6.86); EDNRA (cellular pActivity 10.4)
SB-209670: EDNRB (antagonist; biochemical pActivity 7.75; cellular pActivity 7.83); EDNRA (antagonist; biochemical pActivity 9.7; cellular pActivity 9.37)
BQ788: EDNRB (antagonist; biochemical pActivity 7.95)
K-8794: EDNRB (antagonist; biochemical pActivity 8.22)
A-182086: EDNRB (antagonist; biochemical pActivity 8.91; cellular pActivity 9.55); EDNRA (antagonist; biochemical pActivity 9.7; cellular pActivity 9.72)
BQ-788: EDNRB (antagonist; biochemical pActivity 9.39)
J-104132: EDNRB (biochemical pActivity 10.0); EDNRA (biochemical pActivity 10.52)
SARAFOTOXIN S6B: EDNRB (biochemical pActivity 10.9); EDNRA (agonist; biochemical pActivity 7.8)
PD082538: EDNRB (biochemical pActivity 4.47); EDNRA (biochemical pActivity 7.96; cellular pActivity 7.96)
A-216546: EDNRB (biochemical pActivity 4.89; cellular pActivity 4.85); HRH1 (biochemical pActivity 5.0); EDNRA (antagonist; biochemical pActivity 9.34; cellular pActivity 9.1)
CHEMBL413825: EDNRB (biochemical pActivity 5.12; cellular pActivity 5.19); EDNRA (cellular pActivity 5.11)
Linear peptide of RES-701-1: EDNRB (biochemical pActivity 5.3)
PD-155080: EDNRB (biochemical pActivity 5.34; cellular pActivity 5.34); EDNRA (biochemical pActivity 7.72; cellular pActivity 8.13)
avosentan: EDNRB (biochemical pActivity 5.92; cellular pActivity 6.22); EDNRA (antagonist; biochemical pActivity 7.3; cellular pActivity 8.85; drug target)
Ro 46-2005: EDNRB (biochemical pActivity 6.0; cellular pActivity 5.96); EDNRA (cellular pActivity 6.66)
LU-135252: EDNRB (biochemical pActivity 6.0; cellular pActivity 6.43); EDNRA (biochemical pActivity 8.22; cellular pActivity 8.22)
ABT-627: EDNRB (biochemical pActivity 6.29; cellular pActivity 6.94); EDNRA (cellular pActivity 9.8)
CI 1020: EDNRB (biochemical pActivity 6.32; cellular pActivity 6.59); EDNRA (biochemical pActivity 9.24; cellular pActivity 9.52)
J-104121: EDNRB (biochemical pActivity 6.39); EDNRA (biochemical pActivity 8.62)
PD-156707: EDNRB (biochemical pActivity 6.62; cellular pActivity 6.86); EDNRA (antagonist; biochemical pActivity 9.1; cellular pActivity 9.77)
S-1255: EDNRB (biochemical pActivity 6.7; cellular pActivity 6.92); EDNRA (biochemical pActivity 9.35; cellular pActivity 9.72)
IRL-1841: EDNRB (biochemical pActivity 7.44); EDNRA (biochemical pActivity 4.96)
SB-209670: EDNRB (biochemical pActivity 7.68); EDNRA (biochemical pActivity 9.4)
IRL-1722: EDNRB (biochemical pActivity 7.8)
DARUSENTAN: EDNRB (biochemical pActivity 7.8; cellular pActivity 6.43); EDNRA (antagonist; biochemical pActivity 8.9; cellular pActivity 8.22; drug target)
L-754142: EDNRB (biochemical pActivity 8.27; cellular pActivity 8.27); EDNRA (biochemical pActivity 9.59; cellular pActivity 9.89)
PD083435: EDNRB (biochemical pActivity 8.68); EDNRA (biochemical pActivity 6.26)
W-F-F-N--Y-Y-W: EDNRB (cellular pActivity 4.82); EDNRA (cellular pActivity 5.62)
Ac-w-F-F-N-Y-Y-W: EDNRB (cellular pActivity 5.12); EDNRA (cellular pActivity 6.6)
Ac-bhg-F-N-Y-Y-W: EDNRB (cellular pActivity 5.37); EDNRA (cellular pActivity 5.72)
Macitentan (n-butyl analogue): EDNRB (cellular pActivity 5.62); EDNRA (cellular pActivity 8.96)
PD-163140: EDNRB (cellular pActivity 5.75); EDNRA (cellular pActivity 9.46)
ENRASENTAN: EDNRB (modulator; biochemical pActivity 6.96; cellular pActivity 6.96); EDNRA (modulator, antagonist; biochemical pActivity 8.96; cellular pActivity 8.96; drug target)
pociredir: EED (allosteric modulator; biochemical pActivity 8.6)
AZ14117230: EED (binding agent; biochemical pActivity 9.27; cellular pActivity 9.3)
MS147: EED (biochemical pActivity 5.52; cellular pActivity 5.52); VHL (cellular pActivity 6.35)
A-395N: EED (biochemical pActivity 5.81)
